hsa-miR-637
Homo sapiens, Harmonizome dataset TargetScan Predicted Conserved microRNA Targets

microRNA 637. microRNAs (miRNAs) are short (20-24 nt) non-coding RNAs that are involved in post-transcriptional regulation of gene expression in multicellular organisms by affecting both the stability and translation of mRNAs. miRNAs are transcribed by RNA polymerase II as part of capped and polyadenylated primary transcripts (pri-miRNAs) that can be either protein-coding or non-coding. The primary transcript is cleaved by the Drosha ribonuclease III enzyme to produce an approximately 70-nt stem-loop precursor miRNA (pre-miRNA), which is further cleaved by the cytoplasmic Dicer ribonuclease to generate the mature miRNA and antisense miRNA star (miRNA*) products. The mature miRNA is incorporated into a RNA-induced silencing complex (RISC), which recognizes target mRNAs through imperfect base pairing with the miRNA and most commonly results in translational inhibition or destabilization of the target mRNA. The RefSeq represents the predicted microRNA stem-loop. [provided by RefSeq, Sep 2009] (NCBI Entrez Gene Database, 693222)

Link: http://www.targetscan.org/cgi-bin/targetscan/vert_70/targetscan.cgi?mirg=hsa-miR-637
Set type: microRNA
Association: target gene-microRNA associations predicted using conserved miRNA seed sequences
Measurement: association by computational motif search

Genes (212):
RALYL FUZ FAF2 INAVA ELOA TSPYL2 RERE DNTTIP1 NOL4L TBKBP1 SCUBE3 TMEM63B MGP DTNB LRRC75B PPP1R9B CASKIN1 EGR4 RHCG DUSP9 NECAB3 CLU MEF2D LARS1 TMEM97
R3HDM2 DAGLA SGTA GLP1R KCTD12 CSNK1G1 NR4A1 CRP EPHB3 NCKIPSD CDX1 TPD52L2 ESRRA PADI1 N4BP3 MAFG CNN1 HOXB4 ZNF704 NECTIN1 SNCB RGS3 CDHR1 DTX1 NAV1
LRCH4 HNRNPD TINAGL1 ATPAF1 GIPC3 NKPD1 DYRK1B GIGYF1 PIP4K2C LASP1 SIK2 ORMDL3 NFIX RASL10B USF2 GPAT4 MEX3C ZNF710 BCL9L GPKOW PAX8 CNPY2 CACNA2D2 NCDN FOXO4
DGKG PPT2 C1QTNF7 CPLX2 PAX5 MPZ TIRAP GGCX RBFOX2 PIP5K1A SBF1 DMWD C20orf203 ANKRD52 CIAO1 BRCA1 AKAP5 AGAP3 ABCG4 CALR PCGF2 RHOF BSDC1 TMUB2 STAC2
STAT3 ALX4 KAT2A LMX1B RGS6 CHAC1 IGFBP5 C3orf18 CNIH2 STMN3 EIF4E LZTS3 MNT SLC25A14 FRAT1 PRCD POMT2 KRI1 CNTFR HNRNPU CTIF CCDC178 FBRS KIFC2 GRIN1
NOL6 PPAN TSC22D4 CCDC28B WWP2 ZNF740 FBXL20 CLCF1 GATAD2B MED29 TMEM95 PHB1 CIC TNFAIP8L2-SCNM1 COL5A1 SCNM1 KMT2D KLHL14 SYNGAP1 BCAM RNASEH2C EIF4B FIGNL2 ADAMTS10 COPS7A
NLGN2 VAMP2 PRKAG1 AGO1 ANK1 RNF44 SLC27A4 FBXO41 OSBP2 FIMP1 S1PR2 SRCIN1 PLPP7 SND1 BAGE2 BAGE3 ACVRL1 ZNF385A TRPM7 NECTIN4 MAML1 RUNX3 PDE1B SPRY4 SYVN1
CCDC85C KCNQ4 SSH2 KIF3C LARS2 MARVELD1 STX1B IGF2 DRD2 KCNK3 SLCO3A1 CAPN12 SP7 MRPL4 GLG1 FCHSD1 ADGRL1 SRSF1 RFWD3 FAT3 FZD4 STXBP4 ST8SIA2 SPRED1 SLAIN2
DLGAP2 RORA FLT1 DNAJB12 PTGIS TET3 RND2 NAA40 AAK1 CCDC97 FAM53B PLEKHM3
